Organism: Mus musculus
Source: miEAA, NPInter mature

microRNAs (2):
mmu-miR-378a-3p, mmu-miR-490-3p

microRNA set: Gm22567
